Transcription factor: Taf12 (TATA-box binding protein associated factor 12) (part 2 of 3)
Species: Mus musculus
Database: TFLink, small- and large-scale evidence

Targets, continued:
Arfip1, Jdp2, Sema6b, Noc4l, Ppp3cc, Hivep3, Mroh8, Dnajc4, Zfc3h1, Aqr, Cep68, Nbdy, Clec4g, Cyp2ab1, Fzd9, Slc10a7, Mrpl12, Fuca1, Zfp787, Syne1, Hs1bp3, Rbm5, Dhps, Abitram, Lrch1,
Nfya, Tmem229b, Tmem123, Ankra2, C2cd3, Ppp1r35, Rpl5, Krtcap2, Fcgr3, Slc7a6os, Slc37a1, Rfk, Sox13, Msrb2, Rps19bp1, Moap1, Tmem267, Marchf8, Spcs2, Rida, Purb, Gon7, Tmem223, Flt3l, Sp3,
Eml6, Gsdmd, Thumpd1, Trit1, Cct4, Brms1l, Timm17b, Kcna7, Eif2a, Emsy, Gtf3c6, Csmd3, Pon2, Ppip5k1, Fen1, Gm10643, Dpy19l4, Zfp386, Ap1s3, Prkdc, S100a6, Drc2, Ankhd1, Mdh1b, Nf2,
Ggnbp1, Smpdl3a, Ccdc124, Rassf1, Acadsb, Zfp708, Pet100, Gtf3c2, Atp11c, Irak1, Haspin, Psenen, Spice1, Pcif1, Sf3b2, Casd1, Prpf18, Traf5, Actn1, Nono, Pmf1, Dcaf17, Sp4, Gpi1, Ythdf3,
Sec61a2, Rfc5, Lrrfip2, Klhl21, Tmtc3, Hpgd, Mrps34, Patj, Vps13c, Usp33, Glipr1, Nphp3, Mcub, Csk, Smim3, Slc35a3, Hnrnph3, Mbtd1, Fam53b, Avpi1, Vps9d1, Il21r, Mark3, B4galnt1, Hipk2,
Btbd1, Fto, Aga, Abl2, Map1s, Prdm10, Ston2, Cacfd1, Rpl12, Atp6v1d, Letm2, Syt11, Ambra1, Aplp2, Gm8369, Cers5, Rin1, Mafa, Zer1, Prr11, Efr3a, E2f4, Lcmt2, Ppp1r12b, Uba1,
Nek4, Med11, Zfp677, Marchf5, Atp6ap1, Lrrc61, Skp2, Septin1, Asph, Trip11, Zfp639, Ctdsp1, Glrp1, Rnf2, Rexo5, Nudt5, Tmem161a, Zfp40, Prdm2, Atp6v1f, Ell2, Mmd, Fsip1, Akr1e1, Fancm,
Etfbkmt, Brwd3, Tcea1, Sec16a, Akap8l, 1700010I14Rik, Phf1, Rsu1, Myo1e, Prrg1, Angptl8, Ndufa10, Tmem127, Tpgs2, Gart, Trim59, Fam72a, Gm10392, Cdk17, Pard3, Tecpr1, Arid3b, Hook3, Celf5, Tulp4,
Milr1, Tmem248, Mcf2l, Zfp189, Myef2, Fam91a1, Vps37a, Ddx18, Trmt6, Nedd4l, Rnf169, Arhgap45, Hsd17b12, Egln1, Dmrtb1, Pcnp, Dusp11, Il3ra, BC025920, Acot11, Prpf4b, Lix1l, S1pr2, Pigg, Mpst,
Atp7b, Polr1e, Serinc1, Inip, Stk16, Arhgef39, Aldh1l2, Spidr, Synj2, Ikbke, Gpatch3, Ubap1, Zc3h12c, Asap2, Bscl2, Fam90a1b, Zfp41, Zfp442, Cd47, Acat1, Pxt1, Nelfe, Hdac10, Gm9978, Fastk,
Chd4, Pabpc1, Tspo, Cyp24a1, Cul7, Usp48, Rcbtb1, Scyl3, Tpt1, Pih1d2, Usp14, Daam1, Map3k7, Pheta1, Rnf44, Fam234b, Zfp69, Zmiz2, Atl1, Irf2bp2, Ccdc83, Ttc21a, Ecm1, Setdb2, Sema3b,
Rex1bd, Chchd1, Snrnp70, Tcerg1, Bbs9, Snn, Mmp8, Esf1, Ppp2r1a, Gm20661, Rpl23, Cops7b, Nacc1, Fbxo32, Polb, Svil, Rps14, Stk4, Mospd1, Stambp, Gpd2, Kbtbd3, Rprd1b, Zfp109, Slc8b1,
Tbcc, Il15, Micall2, Bid, Csnk1a1, Drg1, Rad54b, Mri1, Olr1, Trmt10c, Scamp5, Fam241b, Bcas2, Ttc39c, Gpx1, Hspa8, Hltf, Cep83, Zcwpw1, Paxbp1, Ampd2, Gstk1, Snrpc, Hsf1, Gys1,
Mrps10, Vac14, Hdc, Zscan21, Agfg1, Pin4, Fcf1, Letmd1, Arhgef9, Fam78a, Myo9a, Zfp81, Fdxr, Mtmr2, Spats2, Ilf3, Kiz, Bloc1s6, Cenpi, Nudt6, Polr2j, Ddx47, Fbxl14, Ubb, Orc3,
Lin9, Gtf2h5, Nhej1, Pcsk7, Dars1, Ndufaf1, Skic2, Traf1, Chmp1a, Sys1, Zfp212, Larp1, Ilkap, Ppox, Lmnb1, Pcf11, Cd180, Cops3, Mapkapk5, Tmem115, Acaa2, Clpx, Sars1, Fggy, Tardbp,
Eif2ak3, Fbxw9, Usp37, Dnph1, Pgm3, Ncf2, Mib1, Selenow, Tspan14, Lrrc57, Disc1, Med31, Mtx2, Gpx4, Naglu, Anks3, Rnf187, Prmt9, Trav16, Gripap1, Cirsr, Fbxo4, Phf10, Lrrc49, Zdhhc6,
Pxn, Dmrt2, Aggf1, Ppm1k, Inpp5e, Mrpl50, Mrpl49, Pfn1, Rundc1, Gtf2a1, Def8, Rpf2, Zfp740, Hip1, Pfpl, Cep85, Eif2ak1, Lman1, Tmx2, Ccdc138, Prelid1, 2610008E11Rik, Drc10, Zfp335, Clta,
Prr13, Nudt13, Rabggta, Agl, Gbf1, Zranb1, Mnt, Atp5mf, Vdac2, Mrps21, Mrpl1, Cdc14b, Lmo4, Senp3, Nosip, Ptges3, Aip, Tprg1l, Inhca, Tyw1, Gatd3a, Pik3c2a, Ankrd26, Cabyr, Rsph3b,
Cenpv, Prc1, Api5, Cd82, Polr3d, Phf23, Il2rg, Rsbn1, Adprh, Coq4, Acox1, Ube2k, Tra2b, Sh3yl1, Rab10, Homer3, Scamp2, Zfyve26, Sars2, Ikzf5, Susd6, Telo2, Cebpg, Pikfyve, Derl1,
Ptgs1, Snapc2, Rnf34, Wfdc17, Prps1l3, Chchd2, Cks1b, Ddx1, Slc16a10, Vamp2, Chac2, Pigz, Hk2, Cenpu, Ankrd17, Frg1, Snrpd3, Trex1, Tmem53, Bbs4, Chuk, Mydgf, Cklf, Ppa1, Clip2,
Adam10, Idh3g, Osgin2, Trmt10a, Ttc17, Sh3bgrl, Acot13, Llph, Etfrf1, Gcnt1, Lilrb4b, Zpbp, Gpatch1, Trim28, Atp6v0c, Ralbp1, Vmn1r4, Prpf4, Simc1, Or13j1, Ptcd1, Abhd14a, Prdx6, Slc39a11, Septin10,
Raf1, Zfp574, Pecam1, Hsf2, Rbm3, Foxp4, Pigv, Rassf4, Rsf1, Smad5, Pcgf2, Cdt1, Timm21, Trim3, Zfp239, Mettl14, Atp5mc2, Pygl, Nek6, Tada3, Sirt3, Ovca2, Susd1, Mogat1, Ifi27,
Phldb1, Cstf1, Ncoa4, Creld1, Anxa11, Mrm3, Fam50a, Selenoh, Eva1b, Erlec1, Ankrd6, Sec62, Bola1, Rb1, Cep57, Nob1, Mtfr2, Hat1, Chd7, Gm44503, Cr1l, Cdk5rap3, Zfr, Cars1, Hmgn1,
Map3k2, Ier3ip1, Faf2, Heca, Flii, Khsrp, Tsc22d1, Kifc2, Tpp2, Arglu1, Ldlrap1, Zfp580, Vamp1, Cluh, Zmym2, Gm10190, Irag2, Micos10, Dxo, Sptbn1, Tm7sf2, Pisd, Micu2, Tnik, Ddx54,
Apba3, Cct8, Zmynd19, Ptpro, Tmem234, Hdac8, Kbtbd8, Cdc26, Gapdh, 2310061I04Rik, Zswim3, Sirt6, Plau, Selenof, Zfp566, Phf21a, Tmem242, Ncapd2, Arl6, Samd10, Prrg2, Kif5b, Maip1, Naaa, Gtf2h4,
Slc18a1, Farsb, Phf2, Penk, Mrpl13, Rbm15, Ms4a6b, Wdr77, Lrrc20, Gm20422, Gipc1, Atg2b, Ube2w, Zfp951, Kidins220, Nuf2, Cmtm7, Pdcd11, Cnot10, Ubash3b, Mettl8, Pdrg1, Sco2, Smpd2, Zbtb17,
Inpp5d, Top2b, Dapk2, Strip1, Tmem109, Fbxl5, Plk2, Tex22, Mfsd11, Noxo1, Glb1, Tbck, Klhdc8b, Mx1, Cpsf6, Zfp110, Tmem128, Dok3, Dkc1, Tmem165, Paqr8, Tnrc6b, Taf15, Bag4, Alg10,
Gm9776, Fam221a, Tmcc1, Fes, Nmt1, Rps10, Prpsap2, Srp19, Fbxo33, A930003A15Rik, Rps6, Htra2, Lig3, Snf8, Dhrs1, Cog3, Mfsd1, Esco2, Slc25a33, Sh3bgrl3, Lipe, Matcap1, Atrn, Psmf1, Tigd3,
Mosmo, Cpne4, Snapc5, Iars1, Pik3r4, Slc39a6, Rnf227, Etaa1, Fads2, Fgd3, Srp72, Ggt1, Atp1a1, Rtel1, Cldn15, Tpm1, Rnpc3, Ado, Haus3, Trmt11, Safb, Slc26a6, Ddx55, Nsmaf, Ctsh,
Rrm2, Kat6b, Ccdc34, Cnga3, Mthfd1l, Rpl3, Zfp113, Ankrd27, 3110001I22Rik, Gsto2, Rasgrp2, Helz2, Dusp16, Srl, Pias3, Tdrd3, Wdr3, Apbb3, Arl4a, Heatr5b, Rcbtb2, Hemk1, Rala, Gna11, Gpbp1l1,
Slc39a13, Ogfr, Dcaf7, Mospd2, Luc7l, Fktn, Fpgt, Ss18l2, Lrsam1, Fam227b, Bbs12, Kdelr3, Atrnl1, Nrf1, Xk, Ocel1, Serpine2, Mief1, Niban2, Supt20, Mink1, Nom1, Nsdhl, Ppt1, Cdc34,
Zfp672, Vkorc1, Piezo1, Zfp786, Rpl22, Ptges2, Mrpl20, Irak4, Usp1, Rhot1, Pfkfb1, Rnf5, Wdr4, St6galnac4, Map4, Riok2, Mrpl53, Hspa2, Atxn7l3b, Brox, Pigo, Vps51, Eloc, Nopchap1, Smc1a,
Zfp141, Parg, Echdc1, Copz1, AB124611, Atraid, Tomm20, Brcc3, Mrps7, Lrp5, Rpp25l, Zfp1003, Bub3, Slc41a2, Tbc1d9b, Ubxn8, Otud1, Ptpra, Npcd, Akt3, Cox4i1, Arnt, Cbl, Gpr84, Atp5f1c,
Actr3, Mboat1, Qng1, Stxbp3, Mgat2, Birc6, Pdlim2, Wiz, D2hgdh, Gria3, Rpl24, Peak1, Eif4a3, Trub2, Clec4a2, Fam76a, Rev1, Depdc1b, Rab11a, Ak3, Jak1, Zfand4, Egln3, Lpin1, Fosl2,
Cwc22, Nup153, Dapp1, Gfer, Klhl36, Parpbp, Rasgrp3, Shpk, Knl1, Slc46a1, Zfp82, Arf5, Ube2i, 4930524J08Rik, Tomm22, Dnali1, Vps16, Srsf9, Rbm12b2, Chordc1, Glyat, Hdac1, Rmnd1, Rnf121, Epg5,
Atp7a, Adrb2, Oat, Yipf1, Stk11, Tle6, Rbbp7, Syne3, Josd1, Ndrg1, Aicda, Ubr2, Fbxo8, Tnrc6c, Parp14, Upf1, Iscu, Slamf9, Marcksl1, Pus7, Cds2, Map2k4, L3mbtl3, Klhl28, Helz,
Ccdc87, Dph1, Plk3, Drg2, Zbtb49, Vps45, Gorab, Taf5l, Dcxr, Nhlrc1, Rdh10, Rictor, Zfp362, Gpc2, Nup155, Chm, Pttg1ip, Desi1, Ppp1cb, Serpinf1, Ufsp2, Chd6, Tpd52, Fbxl6, Abcc10,
Pea15a, Natd1, Eef1akmt2, Prpf38a, Mlycd, Usp22, Taf1a, Atox1, Lrrc74b, Eftud2, Nlrp3, Slc35b3, Hk3, Stx12, Tinf2, Katnal2, Fgfbp3, Pogz, Lat, 4933430I17Rik, Rgl2, Khdrbs1, Utp4, Tcam1, Dgcr2,
Psmd5, Ube2t, Dnase2a, Ybx1, Ino80, Gm20458, Tirap, Psmb8, Sptan1, Abcc1, Fiz1, Rnf13, Dph2, Ehbp1l1, Hars1, Sucla2, Plekhg5, Cyb561d2, Poln, Jtb, Wbp11, Bmp2k, Idi1, Zfp1006, Cox5a,
Card6, Kif22, Pid1, Tjap1, Acp6, Sertad3, Csf1r, Siva1, Rnf157, Kmt2b, Cpq, Myrf, Sod2, Siah2, Pgbd1, Sarm1, Smim20, Timm8a1, Osgep, Zbtb24, Wfs1, Usp2, Pabir1, Cfap126, Phf14,
Rfng, Trim44, Gphr, Dusp10, Otud5, C1galt1, Mrto4, Mthfd1, Fos, Tnpo2, Stfa2l1, Pstpip2, Creg1, Cope, Gchfr, Dctn6, Sac3d1, Otud7b, Fam204a, Tfec, Lin37, Tcf25, B9d2, Prpf39, Pglyrp1,
Tnfrsf1b, Trappc9, H2-Q6, Uap1, Rpl36, Pfdn6, Arhgap11a, Marchf7, Cdan1, Vdac1, Zbtb45, Taf5, Eme1, Selenok, Sash3, Elob, Ccdc59, Pak4, Plrg1, Cers2, Asb13, Rbms2, Acadm, Tspyl2, Ate1,
Pik3r6, Acot1, Ifnb1, Eaf1, Ttc19, Coro1c, Cimip5, Dynll1, Mipol1, Stpg2, Tdg, Pole3, Hbp1, Mtbp, Tstd2, Dcaf4, Hsph1, Trappc11, Ube3c, Rabep2, Hnrnpk, Apoo, Exoc1, Adgrl1, Mreg,
Chmp2b, Cstf2t, Ube3a, Nudt8, Cenph, Gab2, Psmd8, Zfp974, Lonp1, Otub2, Rnf185, Tmem169, Dtx2, Stt3b, Sf3a1, Map3k20, Apmap, Rnf43, Alkbh5, Atp5f1d, Cnpy4, Zfyve21, Rnf14, Gca, Ccdc40,
Syvn1, N4bp2, Tsc22d4, Epas1, Ahcyl1, Txndc11, Cadm4, Nap1l4, Rab43, Klhl33, Mlst8, Tmbim1, Fahd2a, Smg8, Mapk3, Ergic2, Arhgap31, Ptpn22, Zmiz1, Mrpl19, Chmp6, Gm3625, Meig1, Nup85, Lap3,
Azin1, Tmem175, Polr2d, Mrs2, Mettl21a, Nsd2, Ube2d1, Agtrap, Acp3, Scyl2, Tubg1, Alad, Bcl3, Glis2, Bmx, Slc6a8, Ythdf1, Depdc1a, Atp6v0a1, Igfbp4, Oas2, Prdm1, Wdr90, Cdc45, Tubb5,
Dpm3, Ripk3, Zfp707, Unc93b1, Fbxo24, Zbtb37, Dnmt3l, Gpat3, Txlna, Rpl4, Atp5mc1, Dele1, Vim, Fxyd5, Hspa1b, Ssr3, Dhdh, Dnhd1, Cask, Amer1, Klrk1, Pbk, Sh3bp5l, Sf3a2, Nasp,
Stfa3, Atf7, Slc67a1, Pygb, Retreg2, Ppp1r12a, Rpl11, Psma5, Angel1, Cyba, Hmga2, Adrm1, Rnf128, Mgat5b, Mrpl55, Tial1, Ltbp2, Zfp944, Hdhd3, Uqcc2, Mmab, Fignl1, Topors, Pitpnm3, Pbx4,
Galnt2, Eya3, Rps27a, Pigc, Imp4, Slc4a2, Rpl27, Zfp609, Ywhag, Galnt9, Trim41, Hsp90ab1, Trmt2b, Slc5a6, Hrh2, Cdk5, Snx2, Tor1aip2, Gpank1, Prmt6, Mtarc1, Tuba1b, Calr, Depdc7, Hddc2,
Lhpp, Map3k10, Acox3, Trim13, Ormdl3, Tra2a, Sesn2, Tbce, Ints10, Rtn4, Rffl, Pafah2, Cep97, Tmem41a, Coq3, Ttc5, Yrdc, Kbtbd6, Ccdc117, Ncoa7, Usp4, Pik3cd, Zfp646, Zwint, Acads,
Gmcl1, Clcn7, Dnaaf5, Xpo6, Snrnp48, Sh3bp5, Usp5, Orai1, Araf, Gabarap, Tigar, Zfyve16, Eif4a2, Slc7a7, Qars1, Slc2a6, E030030I06Rik, Copg2, Mkks, Xpo4, Smurf2, Wbp1, Rnf166, Rab42, Ascc2,
Sos2, Hcfc2, Gtf3c5, Arhgap35, Zscan20, Gcn1, Limd2, Gas7, Tmem62, Slain2, Nisch, Mapkapk2, Usp9x, Isoc2b, Eif2b4, Gmpr, Zmym5, Slc44a1, Setd2, Klhl7, Kctd6, Stam, Snap29, Ccdc134, Fn3k,
Vapa, Parp9, Rcc2, Shq1, Plekhg1, Zfp605, Arid4b, Prss36, Rhobtb2, Evl, Abcb6, Fastkd3, Mrpl51, Mplkip, Golm1, Epb41, Xpnpep1, Mapk14, Dcun1d4, Tmed7, Esyt1, Cog4, Ppdpf, C2, Med17,
Bambi, Marchf4, Mrps25, H2-DMb2, Cct6b, Itpka, Ap2a1, Stimate, Wee1, Tmem135, Rps6ka4, Aco1, Paip2, Baz1a, Tmem129, Map3k6, Lims1, Hif1a, Ndufc2, Llgl2, Fcer1g, Tmem50a, Ccdc14, Pik3cb, Ndufb6,
Nsun3, Eif4h, Bhlhe40, Suv39h2, Zc3h10, Det1, Fam161a, Zgpat, Ndc1, Pot1a, Exosc9, Rnf214, Wdr46, Ppp2r3d, Sfi1, Hoga1, Tsnax, Fbxl4, Epop, Utp14b, Spata17, Gm43738, Smim30, Pik3cg, Trak2,
Snrnp40, Zswim8, Rpl14, Ccdc186, Ppp1r13b, Diablo, Zfyve27, Nemp2, Pot1b, Fam217b, Rps20, Gemin6, Ccr10, Aig1, Slc52a2, Pigh, Rnf10, Eef2, Rabac1, Mapk8, Sde2, Map3k3, Med29, Lactb2, Ccpg1,
Rab3ip, Csrp1, Abcd3, Zfp36l2, Myo15b, Cdk19, Herc3, Cnksr3, Zfp689, Slc30a1, Mus81, Slc23a2, Adipor2, Mkrn3, Sgms1, Atp6v1g1, Ipo5, Fam216a, Srsf2, Sh2d6, Sdha, Ccnt2, Sarnp, Mex3c, Xrcc5,
Dnajc19, Snrnp27, Hnrnpa3, Snap23, Adat1, Fnta, Hmgn5, Smad7, Med7, Mtmr12, Nbeal1, Tap1, Gtf2f2, Gpc1, Cdca3, Polr1c, Lyl1, Lin28a, Ewsr1, Blzf1, Dis3, Nr1h2, Zfp266, Gbe1, Cln5,
Cd300lf, Scpep1, Sntb2, Tamalin, Plcb3, Traf3, Hsp90b1, Nol10, P2ry2, Ccdc157, Sell, Cdk11b, Cnnm4, Tmem11, Dcaf10, Aebp2, Matr3, Lars1, Rps28, Uba2, Sowahc, Zfp551, Nrxn2, Slx4, Dus2,
C2cd2, Mcm4, Mtr, Slc9a1, Egr2, Tef, Ammecr1, Banf1, Spaca6, Ngrn, A930033H14Rik, Zfand2a, Cd2ap, Yipf5, Klra2, Pycr3, Hjurp, Prrc2c, Eif3e, Tpr, Rps12, Pepd, Katna1, Ahsa1, Polr2a,
Tfeb, Gfus, Slc25a20, Dcp1a, Sec24a, Orc5, Sh3glb1, Gng11, Smim11, Klhl11, Gpn3, 3110070M22Rik, Haghl, Cherp, Tufm, Commd4, Mrpl40, Odad1, Vars1, Ccdc127, Ifrd2, Mga, Ect2, Rpl26, Prmt7,
Tada2b, Tnfsf12, Celf1, Setd1b, Rflnb, Ywhah, Atf7ip, Wdr13, Gnpnat1, Zc4h2, Odad4, Zfp11, Mrpl41, Pkp3, Pmpcb, Ctdp1, Usp45, Col27a1, Pcnx3, Itga2b, Fam98c, Fam110c, Slc25a28, Efemp2, Pacs1,
Cenpf, Acvr2b, Arhgap19, Ece1, Hspd1, Dek, Kif3b, Dyrk1b, Apool, Clip1, E2f6, Rpl7l1, Rufy1, Klc1, Ndufs3, Vps4a, Midn, Elmo1, Cdc123, Ddx24, Cib1, Lcmt1, Qki, Mrpl23, Nif3l1,
Laptm5, Paqr7, Vps72, Bap1, Zfp513, Pip5kl1, Srebf2, Zfp1007, Kpnb1, Nol9, Urb2, Zfp457, Rac2, Dhx35, Tep1, Abce1, Donson, Ulk1, Hyou1, Zcchc10, Brix1, Cc2d1b, Tbc1d31, Nsrp1, Timm8b,
Adar, Cwc25, Cdca7l, Mbnl2, Fbxl9, Ap3s1, Agap3, Abi1, Dus4l, Gtpbp2, Psmg4, Cnot11, Rint1, Smarcal1, Amz1, 5730507C01Rik, Usp3, Ube2v2, Trav4-4-dv10, Zfpl1, Tubgcp5, Rpa3, Rab14, Smcr8, Pold4,
Prxl2a, Smg1, Man1b1, Ccl9, Incenp, Fyb1, Mast2, Snai1, Cdk10, Gm28308, Mrpl24, Hcar2, Gtf2b, Trp53i13, Ctnnb1, Map2k7, Pafah1b3, Borcs7, Ccdc159, Scara5, Acap3, Cebpd, Slc39a8, P4ha1, Septin9,
Gstm7, Slc16a1, Nup88, Rap1b, Osbpl2, Cpne1, Zdhhc21, Rars1, Tbp, Mettl25, Atxn7l2, Cyth1, Tox4, Cul9, Rpusd1, Cpeb2, Cep55, Mrpl27, Ubl7, Acat2, Wdr70, Zfp382, Inpp5j, Sf3b4, Slc2a1,
Sgsm2, Fam111a, Sar1b, Rtkn2, Smurf1, Sccpdh, Luc7l2, Lztfl1, Cars2, Ttll1, Zfp597, Meis1, Nme7, Mylip, Sem1, Acbd6, Vmac, Arhgap25, Otulin, Nubp1, Josd2, Stil, Fkrp, Pan2, Usp18,
Gatm, Spast, 4931422A03Rik, Zbtb42, Muc1, Pxk, Psmd10, Ddx52, Ostm1, Ghitm, Ap1s2, Noa1, Kdm6a, Ccz1, Stk36, Cfap20, Rab7, Fis1, Tbc1d10a, Efhd2, Slc25a44, Themis2, Mroh1, Sdad1, Opa1,
Prdm4, Ciao2b, Accs, Cnep1r1, P2ry6, Afg2a, Smim8, Carf, Bfar, Zfp7, Tent4b, Clec2d, Scd2, Hspe1, Ndufaf4, Ano10, Appl2, Ago1, Zzz3, Acaa1a, Imp3, Lrrc40, Zfp446, Sh3gl1, Sec24d,
Anks1, Msl3l2, Ube2e3, Rnaseh1, Cfap45, Mgat1, Map2k3, Atp6v0a2, Pars2, Pym1, Zfp617, Polr3g, Ttll4, Gm6658, Pdgfrb, Map3k8, Specc1l, Zfp365, Tnfaip6, Etnk1, Afg3l2, Atp2b1, Csrp2, Ccdc93, Yipf3,
Tbca, Ddhd2, Kctd1, Plk4, Rnf144a, Fam120b, Fgd2, Ahcyl2, Lpcat3, Gdpd1, Sf3b3, Cs, Fry, Arih2, Zfp51, Agpat3, Hoxa4, Glipr2, Alg3, Gpsm1, Sftpb, Sfr1, Cd300lb, Nek11, Exoc4,
Dyrk2, Rbbp4, Gm43552, Lca5l, Rack1, Mapk6, Pum3, Zfp273, Tfg, Chtf18, Glcci1, Cutc, Gmfg, Irf3, Ccnt1, Glrx, Aldh4a1, Ptgs2, Slc12a4, Ermp1, Cdc25b, Zc3h13, Pcbp1, Nfkb1, Baz2b,
Nbas, Zfp420, Slc38a1, Rfx3, Rad1, Cd59b, Nudt19, Itgal, Cplane1, Rab11fip1, Chchd5, Chmp4b, Dok4, Bbc3, Anapc15, Ralb, Zdhhc4, Mrpl46, Zfand3, Tepsin, Ppm1e, Tpst1, Atg5, Zdhhc3, Nfyc,
Thap1, Slc35g1, Eif2b3, Pign, Zfp553, 4930558K02Rik, Dzank1, Cops5, Polr3gl, Prpf38b, Gm9903, Maea, Cep104, Gpam, Pfkl, Wdr73, Wasl, Haus4, Mettl5, Zfp444, Klhl24, Ep300, Zfp595, Zfp287, Ctc1,
Noct, Antkmt, Adam28, Ppp3r1, Champ1, Slc45a4, Tuba4a, Ctsg, Cdiptos, Gsr, Plcxd2, Pdcd2, Fem1b, Ddx21, Msl3, Zfp748, Ino80d, Rrp15, Pja2, Dnajc1, Cdc23, Gmps, Slc16a14, Dym, Eif1a,
Trim68, Mthfsl, Rab5a, Tmem185a, Ctnnbip1, Lrrcc1, Tlr7, Tecpr2, Klhl35, Tmem167b, Sike1, Atmin, Slc16a3, AA474408, Cep85l, Mettl28, Pcdhgc3, Parp12, Mns1, Zfp74, Numbl, Lxn, Krit1, Klf11, Gm26920,
Rtf1, Zhx2, Mon1b, Tssc4, Zfp326, Kcnip3, Ecd, Irf8, Tbc1d32, Tprn, Clec10a, Skil, Homez, Ttll11, Fam221b, Large2, Xpo1, Depdc5, Bak1, Ndufb8, Sir2l1, Strada, Junb, Rpgrip1l, Tor1b,
Rbm10, Arl16, Klhl18, Abhd8, Papolg, H2ac10, Ifngr2, Zbtb11, Abcb1b, Hexim1, Ccdc62, Atxn1l, Adcy10, Dbf4, Iqck, Mdfic, Lrrc63, Atp2b4, Ap4b1, Baz2a, Cfp, Oard1, Timm10b, Rnf26, Pop4,
Cdc16, Eme2, Kat7, Get1, Aldh16a1, Kctd3, Rrp7a, Nudt22, Slk, Snrnp35, Rfc3, Pdzd8, Rhno1, Snhg11, Tmem258, Nt5dc1, Btg2, Shkbp1, Phyh, Usp15, Nucb1, 4930503L19Rik, Usp53, Arrdc2, Nae1,
Plscr3, Ptpn4, Sap30, Katnb1, Tma16, Slc35b2, Bcl2l1, Tesk1, Cep131, Klhl42, Lats1, Rpl39, Bag5, Rab9, Calm1, Cep76, Cog2, Pdhb, Arl2, Itgb2, Ormdl1, Dip2c, Commd6, Lgals3, Ctsz,
Jarid2, Taf4, Dctd, Mtmr1, Endov, Smap1, Pbld1, Pithd1, Mcfd2, Cwf19l2, Nsl1, Pdcd7, Snx13, Txn1, Pdap1, Tmem63a, Mideas, Amdhd2, Pten, Eno4, Arhgdib, Gm10642, Rcn2, Ifi47, Palm,
Nucks1, Gm21974, Arhgap22, Rragc, Plod3, Zfp524, Sptlc2, Sdhaf4, Phospho2, Pank3, Exosc2, Gm20479, Trim7, Pip4k2a, Pam, Lactb, Zfp397, Rgcc, Kcnq3, Snx12, Rbsn, Sgtb, Niban1, Ap5b1, Myof,
Npm3, Phf5a, Hsdl1, Phb2, Per2, Tomm7, Fitm2, Jpt2, Tcp1, Zfp456, Nfe2l2, Papss1, Prkaa1, Dcun1d3, Il20ra, Pbld2, Btg1, Spns1, Rad21, Gm16253, Iqsec1, Ccdc88b, Trappc3, Jade2, Xrn2,
Ero1b, Klhl25, Pdk3, Slc35e3, Tacc3, Ms4a7, Pink1, Foxs1, Sdk1, Naa20, Fbxo47, Pld4, Ddit3, Cd9, Snx15, Kpna6, Mafg, Tcea2, Phf21b, Rpl35, Itga6, Eogt, Cdca2, Naxe, Mapk8ip2,
Ercc2, Ss18, Mrps33, Ssc4d, Slc49a4, Adnp, Zc3h8, Mtch1, Adcy7, Khdc4, Mfap1b, Cebpe, Setd1a, Eif3c, Rnf213, Cpox, Aire, Rps27, Pde4dip, Ncoa2, Kcnab2, Sec24b, Crtc3, Oas3, Emc7,
Ifrd1, Gem, Timm50, Glce, Slc26a2, Pik3r2, Tfdp2, Btbd9, Abca2, Synrg, Capn2, Gmppa, Dusp4, H2ac6, Polg2, Actg1, Fem1a, Renbp, Pak2, Vps35, Impa1, Ddx51, Ppcs, Larp1b, Nadk,
Kif19a, Sox12, Dmxl2, Cnppd1, Cenpa, B4galt1, Vegfa, Armcx3, Icosl, Mrpl52, Zfp217, Pcdh7, Syt7, Cnst, Gpbp1, Auh, Rnf181, Pkn3, Crls1, Epc1, Ggta1, Lmbr1, Unc5b, Phip, Lsm14b,
Ube2g1, Klf3, Nherf1, Hnrnph1, Tes, Rnf130, Nrtn, Eif2s2, Fam174a, Zfp956, Mrgbp, Gramd4, Lrrc75a, Dhrs4, Ndufaf2, Plcb1, Synm, Fbh1, Ppp1cc, Eif4e2, Orc2, Napg, Abca17, Tmem273, Ercc6,
Vhl, Nagk, Kctd18, Wdr19, Slc6a4, Arsa, Upf3b, Kif20b, Fbxo5, Acad10, Tmem14c, Card9, Nceh1, Vamp5, Mrm2, Lsm4, Ywhaq, Ecsit, Nuak2, Phb1, Lias, Cic, Gbp7, Mrps14, Mta1,
Pigt, Fastkd5, Cebpb, Usp34, Mzt1, Dhrs7, Wdr11, Cxcl2, Mrpl14, Pcp4l1, Cdin1, Polrmt, Bnip2, Cox7a2l, Vps25, Nfic, Gm26965, Sez6, Pop7, Slc66a2, Etfa, Phf6, Hps4, Adss2, Zfp384,
Pi4k2b, Ndufaf7, Dhfr, Mtrex, Aldh9a1, Aars1, Urm1, Syap1, Ift80, Pggt1b, Hdgf, Zc3h3, Fau, Net1, Tnf, Nek2, Rpap3, Tor1aip1, Mblac2, Dll3, Scrn3, Kdm7a, Atg9b, Fkbp1a, Fut7,
Fus, Stkld1, Ankrd40, Psma7, Mybl2, Zfp729a, Gm28778, Elk3, Slc25a1, Uvrag, Fbxo42, Tapt1, Ythdf2, Yif1b, Nxf1, Zfp760, Eif3h, Atp13a1, Rdh14, Ttc9b, Mapk1, Tmem107, Zfp759, E2f3, Psap,
Bmal1, Elof1, Diras2, Dap, Micu1, Daxx, Fancb, Xpr1, Pdp1, Wasf2, Dynlt1, Zmym6, Limk2, Amdhd1, Gpr35, Pls3, Pola2, Gm42878, Mtmr9, Mtrr, Anxa2, Bcr, Suv39h1, P2rx6, Ice2,
Gm5141, Dnajb12, Selenoo, Fbll1, Fxr1, Rasa3, Zfp358, Alkbh7, Zfp950, Mapre2, Spsb4, Polr1f, Mrps12, Neu3, Zfp60, Tatdn3, Ppp2r5a, Litaf, Repin1, Fkbpl, Slc25a46, Cep20, Lhfpl7, Hoxa3, Sec23b,
Mavs, Thop1, Sec23ip, Ero1a, B230307C23Rik, Hmgb1, Kifap3, Epm2aip1, 9830107B12Rik, Sppl2b, Fastkd2, Cep44, Ccnd3, Akap10, Retreg1, Zfp329, Fnbp4, Hyls1, Tigd2, Lyst, Nop16, Vmp1, Serinc3, Emc3, S100a8,
Ahdc1, Syngr4, Ppp6r1, Kcnh6, Ubr1, Cnot9, Tspan12, Leo1, Rps19, Tapbpl, Gamt, Mrps5, Entpd6, Tmem192, Hs2st1, Lamtor1, Eif1, Zup1, Gls2, Tspan15, Vta1, Zbtb7b, Cyp4f16, Coro7, Kctd5,
Cln3, Pptc7, Dpp8, Gtpbp1, Leng8, Gm20708, Thoc6, Egf, Cfap61, Pde12, Hcn1, Ankrd2, Crcp, Rplp2, Tnfaip8l2, Rabggtb, Washc4, Rnf123, Lins1, Tusc1, Mrps27, Tomm34, Bmf, Srsf1, Nckap1l,
Aldh1b1, Mipep, Hras, Wdr47, Kdm3b, Dna2, Htr1a, Kat2b, Neil3, Elp1, Zfp946, Zmym3, Mgl2, Zfp523, Dusp3, Anln, Sack1d, Tmem138, Btbd8, Fam114a1, Sdhb, Il10rb, Ctnnd1, Mcph1, Twsg1,
Gcdh, Polg, Nfatc2ip, Pwwp2a, H6pd, Alyref2, Odf2l, Pip5k1a, Ppig, Sapcd2, Actl6a, Txnrd1, Rwdd2b, Hint3, Kcnk6, Ubqln2, Neil1, Pter, Zscan2, Rusc1, Serinc5, Rnf114, Ankrd44, Gm9949, Frg2f1,
Zfp12, Gid4, Snw1, Sh3tc1, Mtf2, Zfp182, Adck2, Cep78, Lamp1, Ctnna3, Rab3a, Manf, R3hdm1, Crebzf, Fancg, Clpp, Arhgef7, Atosa, Yae1d1, Arl5a, Jade1, Nkrf, Zyg11b, Ciapin1, Anxa4,
Madcam1, Zeb2, Med19, Tmem38a, Tbc1d1, Stx5a, Slc35d1, Phlda3, Ppp1r37, Ngp, Pole, Hars2, Sirpb1b, H1f3, Ccdc88c, Hacd4, Ubac2, Snapc4, Ddias, Sh2b3, Arrdc1, Syngr2, Vwa5a, Ccdc17, Rps16,
Cenps, Kdm5c, Adipor1, Hmgn2, Mrpl22, Pdcd10, Glrx5, Slc38a12, Cage1, Chd1, Ppif, Ttc14, Nat8f4, Dennd5a, Ddhd1, Dcaf13, Cdk9, Gm10778, Taf1c, Fbf1, Rtn3, Eef1akmt4, Trp53inp1, Spata6l, Nprl2,
Ddx10, Cetn3, Mitd1, Rmi2, Slc35c1, Ly6c2, H2aj, Cdc42se2, Ssbp1, Ap5z1, Smg7, Wls, Pik3ip1, Pigb, Abcd4, Pira13, Rgs3, Ankrd10, Mphosph9, Fkbp5, Pias2, Cep89, Tcn2, Cd84, Mesd,
Arhgap27, Lrp12, Arhgef1, Slc20a1, Zfp324, Haus8, Gtpbp4, Pnpla6, Tyrobp, Stard8, Rhou, Arpc2, Dbr1, Txnip, Hadhb, Acbd3, Mia2, Mtmr4, Rpl41, Myg1, Cmc1, Ranbp1, Nip7, Rpl10a, Ube2r2,
Akip1, Dhodh, Spata1, Cebpz, Spsb1, Cox7c, Cyp51, Bloc1s5, Ankrd13c, Sap30l, Abl1, Sort1, Psmb4, Mtln, Eif2s3x, Ppp1r15b, Ccng1, Rttn, Zfp143, Xkr5, Phka1, Zdhhc17, Rbm45, Add1, Nr4a2,
Igbp1, Mtpn, Nfam1, Sertad2, Fastkd1, Aamp, Herpud2, Cramp1, Ift172, Ypel5, Yod1, Ctr9, S100a11, Lsm2, Trmo, Mtif2, Nup35, Zfp995, Rps3, Seh1l, Arl6ip6, Hexd, Tor3a, Zfp341, G6pc3,
Zgrf1, Gng7, Fam76b, Osbp, Agpat1, Mettl1, Pak1ip1, Dhrs7b, Kdm4c, Dock6, Hipk1, Zbtb22, Nipsnap3b, Prkar2b, Ccdc180, Calcrl, Tjp3, Pacrgl, Xxylt1, Otop2, Tjp2, Col1a1, Gmeb2, Gemin7, Nup54,
Esd, Tank, Adamtsl4, Rbm12b1, Ftsj1, Fam120c, Abca8b, Ugcg, Zcchc2, Ccdc126, Gng5, Leprot, Mtss1, Esyt2, Ang, Sin3b, Rnf11, Colec12, Copa, Galk2, P4hb, Zfp952, Mrps23, Pfdn1, Styx,
Cct3, Syf2, Ccsap, Psmc3, Arsk, Pdia3, Nufip1, Synj1, Deptor, Srgn, Smarcb1, Ulbp1, Foxred2, Chrm3, Spout1, Zdhhc13, Dennd4b, Fam117a, Mtnap1, Ndufa8, Lrrc8b, Zmat1, Emp3, Cilk1, Wdr38,
Poldip3, Spdye4b, Twnk, Tmf1, Desi2, Nectin2, Exoc6, Tomm40l, Gm28043, B3gnt6, Med18, Tsr1, Tspan17, Selenoi, Slc68a1, Mtif3, Npat, Ncbp2, Slc26a11, Man2b1, Metrn, Gnl3, Erc1, Chd8, Pgam1,
Zfp579, Cacybp, Lsr, Fkbp7, Far1, Gdi1, Rab29, Osgepl1, N4bp3, Dynll2, Rbm15b, Rnf207, Runx2, Chmp3, Zfp369, Nudt3, Ppp1r7, Gm21985, Xrra1, 4930522L14Rik, Dnal1, Terf1, Zcchc17, Kif1c, Sacs,
Ppil1, Map1lc3b, Ttyh2, 2810021J22Rik, Ncbp2as2, Dip2a, Stxbp5, Coa8, Yme1l1, Arhgap26, Eif4ebp1, Abr, Sbf2, Git2, Mdp1, Srfbp1, Larp4b, Hectd1, Zfp157, Casp3, Hs3st2, Camsap2, Mlf1, Arid4a, Mutyh,
Mettl15, Ndufaf3, Zbtb33, Cd151, Adck1, Stag3, Hmgxb3, Ppp3ca, Gas2l1, Mpzl1, Tmod3, St13, Slc7a1, Cwc27, Dync1li1, Ldha, Adck5, Csnk1g2, Cry2, Lyset, Tmem185b, Ahnak, Vcl, Rplp1, Gcsh,
Cdk4, Tspan4, Slc15a4, Mdh2, Gna12, Arl4d, Zfp277, Zc2hc1a, Tut7, Eri2, Ccl27a, Fgd4, Mlxipl, Cyb5d1, Rogdi, St7, Gzf1, Rif1, Trub1, Orai2, Acap1, Mapk7, Rce1, Pms2, Atg9a,
Ebp, Tmem71, Btbd10, Cox15, Hnrnpd, Ccdc107, Wdr62, Timeless, Rtcb, Jrkl, Togaram1, Fbxw8, Dnmt1, Pgrmc1, Nrg4, Rcan3, Ccdc97, Usp6nl, Lyar, Cyfip1, Dnm1l, Zbtb2, D8Ertd738e, Pex6, Trim35,
Nat10, Zfp975, Lpcat2, Islr2, Myl6b, Phkg2, Wdr7, Nup43, Smim10l1, Abtb2, Slc25a32, Cstdc4, Prkra, Mapkap1, Srpk1, Dnajb4, Cd24a, Zbtb43, Lrfn4, Batf2, Gprasp1, Aplnr, Tbc1d12, Nr4a3, Prr14,
Gm11042, Cbfb, Pnkd, Creb1, Hopx, Ddx59, Mcl1, Slc28a2, Tnfsf14, Il1rap, Mrps17, Capza2, Psmg2, Dtx3, Bspry, Mgat4a, Gtf2e2, Faf1, Tmem237, Sh3bp2, Acsl1, Slc9a4, Hpca, Gin1, Rabgap1l,
Med15, Macir, Tanc1, Dennd4a, Taf9, Usp40, Peg12, Zbtb8os, Il1b, Zfp235, Aatk, Umps, Sun2, Tsen2, Tpp1, Arl4c, Thnsl1, Ccdc137, Lcp1, Dipk2a, C1rl, Fam199x, Shld1, Zfp169, Tm9sf4,
Oxa1l, Selp, Eeig1, Vezf1, Dnajb11, Csnk2a1, Slc29a3, Pcgf5, Erap1, Astl, Ganc, Zswim7, Whamm, Cdkn2a, Eepd1, Cd164, Rps7, Msh3, Mapk9, Actl6b, Rraga, Agfg2, Upf2, Tapbp, Pphln1,
Ccnb1, Vps37b, Mylk, Pafah1b2, Mrpl9, Akr7a5, Nnt, Ccdc92, Mst1, Agbl3, Sf3a3, Itga4, Ola1, Tns3, Btk, Rgs18, Mrps24, Pkd2l2, Bud31, Mtus1, Mfsd8, Tmem230, Cox16, Slc22a4, Grina,
Map3k11, Zfp84, Wdr89, Zfp408, Bace1, Ptpn1, Pigm, Avl9, Pspc1, Slc1a4, Rnf170, Usp39, Il4ra, Plekhm1, Clk4, Slc16a13, Mrnip, Kdm1b, Pex16, H2ac20, Atp5f1e, Map3k4, Zfp276, H1f1, Camkk1,
Mvk, Cdc25a, Arl6ip5, Mif4gd, Taldo1, Ncoa6, Notum, Camk2n2, Zfp953, Cfap54, Btf3, Tmem220, Sav1, Lsm11, Blvra, Mtarc2, Gosr1, Nudt18, Zkscan1, Igsf8, Fbxl18, Xntrpc, Pwp1, Abtb1, Ptpa,
Gdf9, Lamtor2, Gale, Ssbp2, Pmpca, Slc35b4, Alg11, Rsrp1, Pura, Rnf19a, Ptgr3, Fam20c, Fbxl19, Ube2c, Gapt, Catip, Naip2, Eif4e, Rps5, Rb1cc1, Irgm2, Vps50, Serhl, Arf3, Huwe1,
Rpl27a, Pou6f1, Rexo4, Mad2l1, Dact3, Sema4b, Cfap52, Dok2, Ubr3, Abtb3, Slc25a12, Rbm7, Arid5a, Tmem186, Tmx4, Akna, Tmem154, Spg21, Dmtf1, Slc38a2, Rpl36a, Zfp282, Kctd13, Trp53bp2, Chaf1a,
Zfp563, Rapgefl1, Tbc1d22a, Arrb2, Stk38l, Zfp260, Tesk2, Rpusd3, S100pbp, Rsl1, Chst14, Cfap119, Cftr, Fbxw5, Cmss1, Ppil4, Gabpb1, Cacnb3, Nedd1, Nfkbia, Rhov, Acin1, Got2, Wdr26, Rwdd3,
Nfkbid, Rnf40, Gmppb, Parp8, Cd200r4, Reep4, Foxo1, Ak6, Mrpl47, Zfp954, Kif2c, Sgpl1, Gm37988, Tnfrsf21, Sema3g, Dmxl1, Gsta4, Vcpkmt, Commd1, Irgq, Arl10, Ccr1, Slc30a5, Itgam, Sik2,
Bpifc, Trim11, Plpp5, Sec31a, Wrap73, Cnn2, Orc4, Rrn3, Nlk, Pgs1, Otulinl, Map2k5, Zcchc7, Vrk3, Arhgap21, Rp2, Tnks, Cfd, Lipn, Eif2b2, Dnajc2, Yju2, Myc, Mfsd12, Kifc5b,
Map3k1, Myo19, Arl13b, Zfp68, Aaas, Tnpo3, Cflar, Klf7, Oas1a, Me2, Flad1, Rpl6, Tmem119, Aldh6a1, Phf8, H2ac22, Fbxl17, Csnk1g1, Sephs1, Rubcn, Gm20390, Ahi1, Pprc1, Setx, Lysmd3,
Cops2, Tuba8, Tmem181a, Bcas3, Psmb3, Psme2, Tbk1, 1810062G17Rik, A330017A19Rik, Slmap, Ltb4r1, Cmtm6, Ezh1, Wbp2, Amfr, Atxn1, Cotl1, Met, Slc19a2, Mcm6, Frs3, Smarcc2, Usp12, Slc39a3, Tspan3,
Cert1, Cenpl, Tal1, Pdpk1, Pdlim5, Fxr2, Dmac2l, Vti1b, Rpl17, Surf4, Glrx2, Mea1, Hdgfl2, Tmem19, Acot8, Alox12e, Ibtk, Airim, Lrwd1, Asl, Plin3, Pms1, Trpv2, Noazfp, Flna,
Aasdhppt, Zcchc8, Exosc10, Zfp958, Tmub2, Ubox5, Mto1, Ttf1, Tmem191, Kif11, Cox17, Gon4l, Chst13, Clptm1l, Fcgr1, Dcaf5, Praf2, Guf1, Rrp12, Plekhf1, Syngr1, Rev3l, Qser1, Washc1, Pgghg,
Strn4, Ddx50, Slc22a15, Zfp65, Ltbr, Sbf1, Pgp, Pitpna, Map2k2, Lss, Rbm12, Gm20696, Ift140, F7, Dazap2, Ap1s1, Bad, Pdcd2l, Stard3nl, Chchd4, Inca1, Dynlrb1, Tex10, Lyrm1, Parp11,
Pacsin2, Knop1, Nrarp, Ssh1, Lrp11, Dbt, Rad52, AW554918, Tmem131l, Foxp1, Cyld, Scfd2, Tceal9, Atp6ap2, Topbp1, Ccna2, Arrb1, Rnf31, St3gal2, Mvb12b, Pfdn4, Uqcc3, Ppp1r3d, Sra1, Slc2a5
